# stilbene catabolic process

Organism: Rattus norvegicus
Source: Gene Ontology annotations
Aspect: biological process
Evidence codes: ISO sequence orthology

The chemical reactions and pathways resulting in the breakdown of stilbenes, a class of polyketide compounds formed from cinnamic acid and three molecules of malonyl CoA.

Genes annotated directly (1):
- Ephx2 (epoxide hydrolase 2): involved in, ISO

Identifier: GO:0046272
Synonyms: stilbene breakdown; stilbene catabolism; stilbene degradation
Parent terms: is a benzene-containing compound metabolic process; is a olefinic compound catabolic process
